# Mouse 65 Sst

Organism: Mus musculus
Source: Enrichr library Allen Brain Atlas 10x scRNA 2021
Set type: marker genes of a cell type
Resource: https://portal.brain-map.org/

Up-regulated or higher (18):
- Abtb1 (ankyrin repeat and BTB domain containing 1)
- Adcyap1r1 (adenylate cyclase activating polypeptide 1 receptor 1)
- Daam1 (dishevelled associated activator of morphogenesis 1)
- Dlx6 (distal-less homeobox 6)
- Dock7 (dedicator of cytokinesis 7)
- Elapor2 (endosome-lysosome associated apoptosis and autophagy regulator family member 2)
- Ell2 (elongation factor for RNA polymerase II 2)
- Fam3c (FAM3 metabolism regulating signaling molecule C)
- Glrx (glutaredoxin)
- Gm16083 (predicted gene 16083)
- Gm28175 (predicted gene 28175)
- Grk3 (G protein-coupled receptor kinase 3)
- Kif26b (kinesin family member 26B)
- Lurap1l (leucine rich adaptor protein 1-like)
- Fez1 (fasciculation and elongation protein zeta 1)
- Mthfs (5, 10-methenyltetrahydrofolate synthetase)
- Pou3f3 (POU domain, class 3, transcription factor 3)
- Rab39a (RAB39A, member RAS oncogene family)

Down-regulated or lower (21):
Adgrb3 Apba1 Arpp21 B3galt1 Cdkl5 Clstn2 Elavl4 Elmod1 Fry Gabra1 Gabrb1 Hcn1 Kcnh7 Lrrc4c Lrrtm4 Mt3 Ntrk3 Ppm1l Ptprd Rprml Unc5c
